Organism: Candida dubliniensis CD36
Source: Gene Ontology annotations
Aspect: biological process
Evidence codes: IEA electronic annotation

Genes annotated directly (1):
- DUT1 (bifunctional dITP/dUTP diphosphatase): acts upstream of or within, IEA

GO term: dUMP biosynthetic process
The chemical reactions and pathways resulting in the formation of dUMP, deoxyuridine monophosphate (2'-deoxyuridine 5'-phosphate).
Identifier: GO:0006226
Synonyms: dUMP anabolism; dUMP biosynthesis; dUMP formation; dUMP synthesis
Parent terms: is a pyrimidine deoxyribonucleoside monophosphate biosynthetic process; is a pyrimidine deoxyribonucleotide biosynthetic process; is a dUMP metabolic process
